GO Cellular Component 2018
Organism: Drosophila melanogaster
Source: FlyEnrichr
Each entry lists genes annotated to a Gene Ontology cellular component.

## cytoplasmic U snRNP body (GO:0071254)
Genes: Lsm10, Lsm11, Gem3, Smn, Snup, Gem2, rig

## tricellular tight junction (GO:0061689)
Genes: Gli, Sym, bark, mud, dlg1

## gamma-tubulin ring complex (GO:0008274)
Genes: Grip75, Grip71, Grip163, Grip128, gammaTub23C

## gamma-tubulin small complex (GO:0008275)
Genes: Grip84, Grip163, Grip91, t-Grip91, gammaTub23C, t-Grip84

## germinal vesicle (GO:0042585)
Genes: yem, SMC6, wcd, XNP, mh, Hira

## nuclear inner membrane (GO:0005637)
Genes: CG6659, schlank, kuk, LBR, Ote, Ulp1

## spindle envelope (GO:0070732)
Genes: Rab11, nudE, Pdi, Lam, LamC, vib

## pleated septate junction (GO:0005919)
Genes: Nrx-IV, kune, Nrg, Mdr65, moody

## cytoplasmic side of apical plasma membrane (GO:0098592)
Genes: ex, Stat92E, kibra, Mer, baz, Vinc

## MIS complex (GO:0036396)
Genes: Mettl14, Mettl3, nito, fl(2)d, vir

## integral component of mitochondrial outer membrane (GO:0031307)
Genes: Fis1, tomboy20, Gdap1, CG5676, Mul1, CG12511, Miro, Tom20

## nuclear matrix (GO:0016363)
Genes: CG3436, Blm, Saf-B, px, RpS3, Mt2, Mgtor

## cytoplasmic stress granule (GO:0010494)
Genes: roq, CG4612, Atx2, Mt2, pAbp

## sarcoplasmic reticulum (GO:0016529)
Genes: Tm1, yuri, Itpr, Nep4, SERCA

## nuclear origin of replication recognition complex (GO:0005664)
Genes: Orc6, Orc5, Orc2, Orc1, Orc4, Orc3

## septin cytoskeleton (GO:0032156)
Genes: Orc6, Septin5, Septin4, Septin2, Septin1, pnut

## spanning component of plasma membrane (GO:0044214)
Genes: fwe, amx, nompC, PGRP-LC, egr

## autophagosome membrane (GO:0000421)
Genes: Pi3K59F, Atg16, Pex23, Atg8a, Atg8b, Syx17

## polysomal ribosome (GO:0042788)
Genes: RpS23, CG8635, eIF3h, RpS29, RpS26

## COPII vesicle coat (GO:0030127)
Genes: Sec23, Sec13, Sec24AB, Sec24CD, Sar1, Sec31

## endoplasmic reticulum exit site (GO:0070971)
Genes: Sec23, fws, Sec16, Tango1, Sec24CD, Sar1, Sec31

## mitochondrial respiratory chain complex II, succinate dehydrogenase complex (ubiquinone) (GO:0005749)
Genes: SdhAL, Sirup, SdhD, SdhCL, SdhC, SdhB, SdhA

## septin ring (GO:0005940)
Genes: Septin5, Septin4, Septin2, Septin1, pnut

## signal recognition particle, endoplasmic reticulum targeting (GO:0005786)
Genes: Srp9, Srp14, Srp68, SsRbeta, Srp54k, Srp72, Srp19

## stress fiber (GO:0001725)
Genes: Zasp52, Tm1, Ilk, Zyx, bnk

## mitochondrial outer membrane translocase complex (GO:0005742)
Genes: tomboy40, tomboy20, Tom7, CG4520, Tom70, mge, Tom20, Tom40

## box C/D snoRNP complex (GO:0031428)
Genes: Nop56, U3-55K, nop5, CG10909, hoip, Fib

## vacuolar proton-transporting V-type ATPase, V1 domain (GO:0000221)
Genes: Vha44, Vha55, Vha68-1, Vha68-2, VhaSFD, Vha14-1, Vha36-1, Vha26

## vitelline envelope (GO:0060388)
Genes: psd, Vm26Aa, Vm26Ab, Vml, fs(1)N

## rhabdomere microvillus (GO:0035996)
Genes: trp, PIP5K59B, prom, chp, trpl

## unconventional myosin complex (GO:0016461)
Genes: zip, Acam, didum, Mlc-c, ck, jar, ninaC, Cam

## phagocytic vesicle (GO:0045335)
Genes: dsb, Rab14, Rab7, yin, CG15399

## eukaryotic 43S preinitiation complex (GO:0016282)
Genes: eIF1A, eIF2beta, eIF1, eIF2gamma, eIF3h

## multi-eIF complex (GO:0043614)
Genes: eIF2beta, eIF1, eIF2gamma, eIF2alpha, eIF3a

## gamma-tubulin large complex (GO:0000931)
Genes: Grip75, Grip71, Grip163, Grip128, gammaTub23C

## rhabdomere membrane (GO:0033583)
Genes: trp, PIP5K59B, inaF-B, ninaC, rtp, trpl

## cortical cytoskeleton (GO:0030863)
Genes: l(2)gl, spdo, Tm1, flr, Shroom, Abp1, capt, ncd

## X chromosome (GO:0000805)
Genes: mof, mle, msl-1, msl-3, msl-2

## serine/threonine protein kinase complex (GO:1902554)
Genes: CG7766, babo, sax, PhKgamma, png, plu, CG8475, put

## oxoglutarate dehydrogenase complex (GO:0045252)
Genes: CG1544, CG5214, Dbct, Ogdh, CG33791

